# NANOGP8 (Nanog homeobox retrogene P8)

Organism: Homo sapiens
Source: ChEA3 tissue library, cervix
Content: genes co-expressed with the factor in samples of this tissue

Co-expressed genes (300):
ELOCP22, RPL34P3, RP13-313G19.2, RP11-323C15.1, ZNF733P, GCSHP4, ATP5MC1P3, TTC39DP, NANOGP7, BEND7P1, RP11-420K14.2, NDUFB4P3, USP12PX, RP11-419L20.2, RP11-157D18.2, RPS6P21, RP11-489M13.1, YWHAQP7, RP11-32P22.1, TMSB4XP2, AC005189.6, TRMT112P3, TPM3P8, LRRC18, TDO2,
KCNA1, CD46P1, KARS1P3, EIF3LP1, SIGLEC12, RPL23AP19, RP11-297L17.6, RP11-680H20.1, OR52K3P, HNRNPA3P2, RP11-807C20.2, CTD-2062A1.2, ANP32D, PRSS30P, OR10V3P, FCRL4, CLEC4M, IPO7P1, FDPSP8, MROH7-TTC4, KLKP1, CCR3, FAM197Y3, RP11-299H22.3, RPA4,
SUSD3, MTND5P24, TCERG1L, THAP5P1, CYCSP40, C1orf141, RPL23AP75, ARG1, NPY6RP, ANXA2P2, VN1R1, AC092569.2, TTLL2, SLC12A1, ASIC4, HAAO, AC005300.5, SPATA31C1, CCDC17, DDX10P1, RP11-445P17.5, FAM197Y7, TPM3P4, RPSA2, KRT8P25,
TSPAN32, ARHGAP19-SLIT1, LRRC77P, RPL5P27, SLC22A11, RP4-576H24.2, RP11-83A24.1, RPS18P6, RP11-331G2.6, GPR18, ARL11, RPL12P37, RP11-440K22.1, PPBP, LURAP1, RP11-631M6.3, TMEM70, FOXH1, MINAR2, EXOC6, CXCR2, DEFA3, ASZ1, TATDN1P1, TRPM1,
RP11-583F2.1, RP11-208P4.1, RPS3AP41, FMO9P, RP11-128B16.5, PBX4, P2RX1, PRR29, ACP7, CMTM2, EPHB1, FRMD1, CNGA1, TXLNGY, DNAH3, RP13-104F24.1, AOC4P, HMGN1P10, APOA2, RPSAP36, CACNA1F, IL23R, EPHX4, CCDC28A, RPS7P15,
RPS10P16, DACH2, RP4-765C7.2, BNIP3P1, DNAI7, SIRPD, ZNF709, CCDC163, RPL6P8, SERPINB10, RP11-119H12.1, KCNH7, MIA, RUBCNL, RPL9P18, PDLIM1P4, S100Z, RAX2, LY75, RP11-193E15.4, GABRA4, HMGB1P3, LYL1, RPS3AP26, KATNBL1,
ZNF215, TEKT2, UBXN2B, PPP1R17, TMEM169, ZSCAN16, SRGN, CCDC158, SLC19A4P, RPL23AP16, PSMD10P2, DNAAF11, AC007906.1, KCNMB3, CTD-2547L16.3, RPL3P8, TXK, FTH1P11, CLEC12B, CASS4, INTS6P1, B3GNT6, COQ7, AC105342.1, GZF1,
CSF3R, CDH15, MIOX, VWC2, LARP1BP2, IGDCC3, HMGB1P8, LGALS17A, CTBS, OR1AB1P, CTB-167G5.6, RESF1, CGRRF1, RP11-762H8.2, KRT26, CCN6, FABP7, CTD-2542C24.2, CCDC175, H3-3B, MNDA, TP53AIP1, B3GNT8, DYDC2, TMEM154,
FAM186A, RPL6P2, SLC66A3, CXCR1, ZNF541, NMUR1, BIN2, RP11-209M4.1, CNPY1, CTC-458A3.1, SCML4, CDH8, RPL35AP35, ZNF10, SAT1, EEF1A1P17, TMEM176A, GPR82, NAMPTP1, PROK2, GRK7, TNFSF8, NDST3, CLECL1, KLHL2,
CDC42P5, IL1R2, RP11-532L16.1, HPGD, RABIF, CIRSR, BSND, RP11-358L22.2, RP11-44D5.1, TREML3P, VNN2, PLIN5, LSMEM1, BATF, MTCP1, RNF170, OSM, ZNF138, MANSC1, LRRC37A11P, SELL, MMP25, PRDM14, TATDN3, RPL15P21,
GCA, ANXA13, RP11-364B6.2, AC005176.2, OSBPL6, FLI1, EVI2B, RP5-1174J21.2, FFAR4, LIN7A, UBE2B, SDR16C6P, RP11-343H5.4, SIRPB1, FERRY3, RP11-925D8.3, ACER1, ZNF962P, RP11-551L14.4, AC096775.2, RPL7P32, PLCL1, CXCL5, ZRSR2, R3HDM2P2,
LILRA5, FOLR3, OOSP1, ZNF626, HFE, IL17F, SULT1C2, WAS, KLHL8, CEP19, RNASET2, MMP12, TRAT1, CTD-3105H18.14, AVIL, WBP4, RP11-568J23.1, RP11-444E17.6, RGS17, NAMPT, RAP1BP1, AGBL4, RBMY2FP, STAR, TREML4
